Relations of Homo sapiens AAGAB in MSigDB transcription factor motif sets, through Pathway Commons

AAGAB has its expression controlled by ELK1; RFX1.